Cell type: Exausted T(Tex) cell, Skin, Melanoma
Species: Homo sapiens
Database: CellMarker 2.0
Papers: Applying high-dimensional single-cell technologies to the analysis of cancer immunotherapy . Nature reviews. Clinical oncology 2020 (PMID 33277626)
Tissue: Skin
Condition: Melanoma

Marker genes (6):
- BATF (basic leucine zipper ATF-like transcription factor): review (PMID 33277626)
- ENTPD1 (ectonucleoside triphosphate diphosphohydrolase 1): review (PMID 33277626)
- PDCD1 (programmed cell death 1): review (PMID 33277626)
- HAVCR2 (hepatitis A virus cellular receptor 2): review (PMID 33277626)
- CTLA4 (cytotoxic T-lymphocyte associated protein 4): review (PMID 33277626)
- LAG3 (lymphocyte activating 3): review (PMID 33277626)
